# Tuberous sclerosis type 1

Organism: Homo sapiens
Source: Enrichr library Rare Diseases GeneRIF Gene Lists
Set type: genes associated with a disease
Resource: https://www.ncbi.nlm.nih.gov/gene/about-generif

Genes (69):
ADIPOQ, AKT1, AKT2, APOB, ATP1B2, BRAF, CAV1, CD200, CD47, CDC42, CDKN1B, CRTC1, CTNND1, CTSK, CXCL12, CXCR4, DDIT4, EIF4EBP1, EMX2, FKBP8, FLNA, FOXO1, FOXO3, FOXO4, GGT1,
GRM1, GRM5, GSK3B, HTT, IGF1R, IGFBP1, IKBKB, IL18, IRF7, IRS1, KCND1, KCND2, MMP2, MTOR, NF1, NFKB1, P2RY1, P2RY2, P2RY4, PAFAH1B1, PAK2, PARP1, PIK3CA, PKD1, PRKAB1,
PTEN, PTPA, RAC1, RHEB, RHOA, RIPK3, RPS6KA1, RPS6KB1, SKP2, SLC2A1, SLC2A3, TPT1, TRPC4, TRPV1, TSC1, TSC2, UBE3A, VHL, YWHAZ
